Organism: Homo sapiens
Source: Human Phenotype Ontology gene annotations

Genes with this phenotype in their diseases (1):
- PYGL (glycogen phosphorylase L): Glycogen storage disease due to liver glycogen phosphorylase deficiency (ORPHA:369, very rare)

Phenotype: Postprandial hyperlactemia
Abnormally increased level of blood lactate following a meal.
Identifier: HP:0011997
Parent terms: is a Increased circulating lactate concentration
